# NFYB

Organism: Homo sapiens
Source: Harmonizome dataset JASPAR Predicted Human Transcription Factor Targets 2025
Set type: transcription factor
Association: target gene-transcription factor associations predicted using known transcription factor binding site motifs
Measurement: association by computational motif search

nuclear transcription factor Y, beta. The protein encoded by this gene is one subunit of a trimeric complex, forming a highly conserved transcription factor that binds with high specificity to CCAAT motifs in the promoter regions in a variety of genes. This gene product, subunit B, forms a tight dimer with the C subunit, a prerequisite for subunit A association. The resulting trimer binds to DNA with high specificity and affinity. Subunits B and C each contain a histone-like motif. Observation of the histone nature of these subunits is supported by two types of evidence; protein sequence alignments and experiments with mutants. [provided by RefSeq, Jul 2008] (NCBI Entrez Gene Database, 4801)

Genes (1741):
SLC39A13-AS1 H3C7 TSPY10 GTPBP6 H2AC11 PPP1R3F ASMTL H2BC4 SOAT1 H4C15 DAND5 KCNH8 OPN1MW3 NUBP2 ZNF8 DOLPP1 TYK2 TEX11 BLOC1S3 IL17F ARHGEF7 PRKCZ PRR11 SLC2A8 PPY
SLC25A6 SPG7 PDXP GTF3C5 THAP9 NUDT19 RBM14-RBM4 PDCD6 PPP2R5A HDGFL2 RBL1 IGF2 H2AC4 FOLR2 TUBB SCART1 PPAN-P2RY11 DISP2 ZNF77 PITRM1 ZNF197 DAG1 MPV17L2 RORA GDNF
FADS6 CT45A8 NT5C1B-RDH14 RNF181 ROGDI REC8 GLIS3 SKA2 CHD6 GSK3B PPP2R2D KLHDC10 MRPL51 SEC22A TUBA3C EGFL7 PRPF38B PRSS38 FAM174C AGK SRGAP2 COX7B HEXIM1 CNTD1 CDK14
CCM2 TOMM40L SLC22A6 DDO ACY1 PPP3CA H3C13 FKBP8 PER1 NR1H2 MMP15 GPX4 ZDHHC9 DUSP13B GCLM CBFA2T2 SLC47A1 ITSN1 POM121L2 RCBTB2 GATAD2B BPIFA2 MAB21L3 COX4I2 TMX2
CPA4 CCNB1 LGALS1 PHTF2 NHERF1 PRC1 SH2D3C CNOT1 HIVEP3 GNAZ SIX2 TMEM218 ST6GALNAC2 EIF5AL1 ARVCF BRME1 KLHDC8B PRR5L CCT7 MMAB PRAC2 PARP16 KRT83 HINT2 KRTAP27-1
NANOS3 ETV3L KRTAP29-1 PRAC1 INTS3 OR4K3 WSB2 NLK PRNP TBC1D22B MRPL13 TMED1 MED21 CMC4 FZR1 FAM9C HDLBP TMEM256 CCR1 ANXA8L1 DSG4 SARDH SP2 ADH1C OR10J4
H2AC19 POLR3A TSPY8 TSPY4 TSPY9 CARD9 WDR89 SOX9 LLGL1 PYROXD2 PRSS8 EMB TIFA GPR50 SBDS PRAMEF26 CR1 FAHD2A PGP ZNF367 PRKCA BTRC PWWP2A P4HB ANKRD9
H2AB2 EPAS1 HDAC4 RBM42 RUMY2 TIPE1 LOC102724023 HES6 MACO1 XAB2 PEX19 KANSL1 TUBA3E JMJD8 KATNB1 XPO1 DOK7 COA3 PLA2G15 SRGAP2C BCAS3 FHL2 TGFBR3L NLRP14 ZNF214
PINX1 GEMIN8 CYP2R1 POU5F1 ARRDC4 LMAN2L THAP3 USP5 RAB17 CNNM2 TTF2 GGCT TEX35 MPND CEP44 CDK2AP2 AOC1 MYOC MLIP CLK3 SUMO2 DORIP1 ACER1 MRPS18B SCD
SEC31A STARD7 SH2B3 POU3F4 TOX4 ANKRD28 SF1 SOX3 AQP2 ALDH1B1 POTEJ RBM15 CADPS DCP2 CRYBB1 PNMA3 PRSS48 JUP EXOSC2 ENTPD7 KDM3B PTCH2 PLCXD1 RAD54B PHKG2
DAPK3 TBL1XR1 CDK19 MAP3K3 CTSZ NGDN VSX2 VGLL1 ALPP FAM76B ZBTB22 DDX50 DNM2 AKAP8L KIF20B PDAP1 BUD31 ATP13A3 TYSND1 DAZ2 DAZ4 KRT73 BANF2 PACSIN2 TMEM60
DCT TMEM210 ACTMAP ATP7B CX3CR1 HLA-DRA TSSK6 ZNF14 CIC HSD17B8 FREM2 CC2D1A ASAP2 PLA2G3 ZNF679 TEF SNX32 ETNPPL MNX1 TUBB4A FBF1 NOTCH2NLB GYS1 PRADC1 ACSL3
CYBB LGALS3 RBMXL1 KYAT3 BORA NPNT SON SOD2 MTLN MED19 KLRD1 ZNF559 DEFB1 MUSK TCF23 MTPAP FEM1C POU5F2 VCY CALR3 KRT86 KCNE1 SORT1 PGK2 CHIT1
ZDHHC5 SRPRA CAVIN3 EHHADH ITGBL1 ADIPOR2 CTAGE8 POLR3K SNRNP25 SLC16A3 ZNF33B BTBD19 DUSP28 E2F5 HMGXB4 SLC9C2 LASP1NB VMA21 OR2F2 SNRPD3 GUCD1 KTN1 KRTAP24-1 BPIFB6 MSANTD4
TMEM217 TMEM217B PPIP5K1 AIDA SLC16A5 GTF2F2 TSPAN16 MMP12 CLPSL1 HNRNPA1 TSPYL2 CBX5 RTL5 OR52L1 HEATR9 MATN1 KRT17 GGNBP2 AQP12B NDUFA6 ARHGAP33 SPATA25 KLHL12 HRNR HOXA9
GPR150 TANK SLC1A5 THRSP SYCP3 TUBA4A SPDYE4 FAM47E-STBD1 CDK5R2 ZNF561 CEP70 HMCN2 IL4R GNRH2 NUDCD2 HOXA11 PHLDB2 TMEM179B SLC35A2 QTRT1 NMT1 LIN52 FAM178B CCL19 PXMP2
DEFB121 LOC100288966 PROC TGM4 A1CF TOR3A CLDND2 AGO4 STON1-GTF2A1L SLC24A1 NT5DC4 SH3TC2 SWSAP1 IL36G SLC61A1 SIPA1 RPUSD3 CHURC1-FNTB EVI5L FAM117A WDR19 MOCOS MLXIPL RASSF8 STON1
NCF4 METAP2 CCDC196 TMEM45B HNRNPC NOXRED1 FNIP1 BBC3 DRC3 E2F1 TCERG1 S100A14 AFF3 AXL ANGPT4 SLC27A5 ARL14 OR51S1 S100G TAC4 SLC2A6 ERVW-1 MMP2 POTEA FAM107B
GP9 PTH2R ZNF761 OR2Z1 LCT PGPEP1L DCTN4 ZNF34 ISL1 HMX3 ERC2 KRTAP5-11 TRIM27 PDILT FPR3 CLDN17 ZNRF1 NPY4R2 TNP1 USP48 DNAAF2 PRAMEF9 DCDC2B APOE UGT3A1
CDC7 IL1B HOXC5 NUDT21 SLC10A2 ZNF212 SPACA5 DDIT3 SYT16 STIM1 HOXB13 RFPL1 ALG6 SRI SLC17A2 PTGFR OR52A5 RPL5 ASCL5 DBH ZNF24 SLC25A32 GSTK1 CHAC1 ODF2L
CDH20 NFYA AWAT2 OR6X1 CRIPTO3 ZNF853 SLCO2A1 TCEANC SOS1 CCNT2 EEF1G TP53AIP1 ZNF140 PITHD1 HAPSTR1 RGPD1 PCDH10 OR7A10 DNAH9 IL20 LYST DERA VWA5B1 VDAC2 OR2H2
SRY TMEM44 H1-10 TBC1D3I UBE2E1 SPINK4 APOBEC2 ESYT3 FGF22 ASPRV1 VIPR1 NUMBL MPRIP CADM2 PNPO ANKRD11 RABL3 CDYL MIGA2 PCBP3 ING5 KRT16 FAM185A VPS35 SMIM41
ADAD2 OLA1 NKX3-1 WASF2 CKB ADNP2 KIRREL3 ERVMER34-1 APOLD1 ABHD14B ACBD7 SUN1 SAP130 AP4M1 FLNC MRPL4 ARL6IP1 KDELR2 ATOH1 HERC3 SNRPD2 OR56A5 SMIM21 ZNF71 SLC47A2
FA2H WIPI1 PET100 DEXI APLNR DNAJB7 ITM2C PTPN6 MORN4 IL6ST LONP1 CFAP157 ARSH MTMR14 CENPU CD70 CALML6 RAB7A SMC3 PPFIA3 IGLL1 CHAMP1 COQ10B WFIKKN1 PAX6
FYRD1 MMP21 DDX10 BMP6 NAT8 ID4 FBXO8 IL37 EVPL LDHD ABAT CPB1 ARL4D CDKL5 WAPL SPANXA2 H2BC21 H2AC20 CXCR3 CCNK DMTF1 RPS23 CHKA AURKAIP1 ORC6
CCDC194 CDHR5 LCE1F FMC1-LUC7L2 HSD17B10 STRBP SRMS CDKL2 CLDN11 ALKBH6 ZNF354A PCOLCE GPR180 TNNT3 PROSER3 HSPB6 NONO SLC30A8 TRIM11 CCDC146 POLR3GL ANKRD34A HSPA1L RMI1 UHRF1
ARRDC5 DSCAM ICAM4 ASB18 FCRLA CETN2 NSDHL CNNM3 MAP1LC3C PIK3R3 ZNF480 BGLAP GALNT2 TRAPPC6A NDST3 NDUFA13 SLC39A3 SLC25A47 PDZRN3 FOXB1 MTFR2 UBE2U AURKB GATAD2A SPATA19
PPP2R2B FABP5 SCFD2 MCM3AP CDC23 CS RARA DBX1 ZNF713 SPOUT1 RUVBL2 ZNF132 CDX4 TAS1R3 WNT7A SLC25A17 NKX6-3 ALG11 SLC9A1 KIF23 STMN4 ZSWIM4 CEP131 A3GALT2 ZNHIT6
LRRC8B TEX13C GMNC SND1 FAM161B IFNLR1 EIF2A SPPL2A RASA4 RASA4B IL22RA1 GLYR1 ZBTB8B TSLIG3B STH STK39 TAF1L TSPAN32 USP49 ERCC8 NDUFAF2 RAB38 YTHDC2 CGGBP1 NLRP3
SPANXD ENTPD6 UQCC2 LRIG3 KCTD19 LRRC36 PRTN3 KHDRBS2 EDF1 PRPS1L1 BBS2 RAB9B RPTN GOLIM4 TTC27 ZSCAN1 KRT37 TAB3 MBNL1 PHF1 RHEB PIP5KL1 MFAP2 DUSP13A GLYATL3
MOB1B ACTN1 H2AJ EIF5A2 ARF4 SELENOK ALOX5 WDR72 THBD ADAR PMS2 AIMP2 SIM2 EXT1 OR2T4 ARID3B ADORA3 FOXJ1 RIMKLA FGF16 HRH3 VSTM2L CACNA1G SDF4 KCNH2
ARHGAP18 ENAM GLUL SIRPB1 HSD17B1 WWP1 FKBP2 PEX2 OSBPL7 GLYAT MON1B ZGRF1 KLF9 CCL23 RFX5 SLC16A13 SH2D3A CDH19 NFKBIB ZFP57 MROH7 TAS2R38 WDR25 SMTN MFSD2A
GAR1 PRX SNX13 KIAA0319L C8G ISLR TSPY2 NAA50 ATP6V1A H1-8 MTFR1L CGB1 AP2A1 PIGR HDAC1 IGSF10 ALOX12 CALHM1 DNAH14 TARP SLC25A13 CLDN8 CEP57 H2AC7 FIBIN
PTGES2 IFIT1 R3HDM1 ZRANB3 SOX7 IL4 ZNF83 TEDC1 ZCCHC4 COX6B1 SPANXA1 RBM24 BRD2 DYRK1B PPP1R12A NRL PRKCI MAB21L4 EAF1 POLR2E SFTPA1 KIF18A MEIG1 METTL15 DCLRE1C
GDI2 CTNNA1 MAEA ACTL6A EIF3D SIX3 FERMT3 MRPS18A ARHGEF39 PEX16 FAM184A NSD2 GPR63 UBQLNL TCAP PLEKHB1 MAGI2 NID2 PLXNB3 LOC107987479 RLN1 RLN2 UBE2C CELA2B SP9
ZNF335 PRPH2 SLC4A1 LRRC19 MISP INO80E ZFP36L1 ATRX INSRR PLK1 SEC16A IL1R2 CACNG5 PTGDR TUBA3D SYNDIG1L MATR3 FXR1 UBQLN3 SLC25A28 SCN1A VSIG1 ZNHIT3 SPATA31H1 MUC2
CDC6 CCT8L2 NFATC2IP LRRC10B ZNF684 SGSH TES HINFP CABP4 MAP1B CDC20B CATSPERE RBM4 MAOB CYP4F8 TAS1R1 SMIM33 PROM2 FASTKD3 GBP5 MAPK15 IFFO1 MAP4K5 HKDC1 PRH1
SMIM10L1 TAS2R14 NECTIN4 PSKH1 SPATS2 SPAG17 EXOC1 CACUL1 LHFPL3 ADAMTS20 PRAMEF17 HAUS7 TUFT1 HEBP2 SLPI PODN CAMLG SMLR1 SDCBP2 IFNB1 TWNK STX5 RTRAF ARHGEF25 OR2A14
TTC4 MTCH2 RNF17 OPALIN JAG2 IQCF6 RPE AK8 OR10H1 ZNF785 KRT24 CDCA5 ZFPL1 PNPLA7 GTPBP2 NEU2 CADPS2 GLIPR1L2 MTNR1B ATP5IF1 GSTT2 IFFO2 TTC23L EBLN2 GABRQ
RPS24 RBPJ HIRIP3 CMPK1 BAX TAS2R7 PCDHGA10 CTAGE9 CTAGE6 XAGE2 OOEP DDX43 CCL20 MBLAC2 LRRC66 FIBP SPTBN5 ZPLD1 ESRP2 PACS1 PILRB CHRM1 CTSH DLK1 ARHGAP19
FBXO34 FOXRED1 DEDD2 ANP32E SPATA21 TMPRSS9 OR4D9 USP18 SPINK7 SCAI FCRLB SLC6A7 OR2I1 RRP9 TENT5B PYCR2 NHLRC1 MXD3 LIN28A PARD6G CALM3 H2AX IRF2-DT PRR14 PLAC9
PCF11 FANCE DLX3 CEP295 PSMA5 H2BC15 ZNF596 CEP89 TAS2R5 PGC UBL7 YWHAQ TMEM250 PPP1R10 ADAP2 TEFM PZP KIF1B RGL3 BAHCC1 RFWD3 ALPK3 DDX4 CHMP4B SOX15
DLGAP1 UBTD2 GCHFR ZNF234 DHFR2 ZCCHC13 LIN9 NRXN2 PLXNB1 OR5AL1 SCAMP1 GAL3ST3 NMRAL1 ZCCHC14 RXFP1 ODAD3 DDAH2 TMEM140 ARHGAP22 SAMD3 TMEM200A ATAD5 TMEM86A HYOU1 FOXC2
VPREB1 SH3D19 SLC27A3 TP53RK TNKS CCDC34 ACP6 ESAM PIP4P1 CNMD SCPPPQ1 FOXRED2 NUP205 ERP27 VPS13D NOCT GSTO2 VGLL4 TBCCD1 AGAP5 RIN3 PARP3 ART5 DEFB103A DNAJC11
INTS14 MZB1 MARCKSL1 WSCD1 DCAF4L2 UBR2 SESN2 ZFP28 STK10 SLC25A12 METAP1D BCL11B TMEM270 SNRPF NAIF1 SLC25A25 H2BC1 H2AC1 INSM1 FGD3 DGCR8 TSTD1 TMEM125 LENG1 KLF10
PIK3R2 LRRCC1 AIFM1 BCL2L1 NANOS1 MARCKS CTNNA2 CTSW DOK3 DISP3 NWD1 TRPM2 CHD4 STXBP5L ZNF518A ASPA ZIC5 APOH COL6A2 HSH2D GPHA2 HOXD4 CST7 SLC25A37 OR2AP1
ZNF285 ORC4 NTSR2 RNASE3 H2BC9 SLC38A1 ABCD2 SENP3 IFNAR2 SEMA3G NOL3 SEC14L3 SCARB1 CNKSR1 NKX2-5 LMLN DRC9 TEX36 DEFB125 GABBR2 CCDC106 BHLHE40 SV2B CDH17 SENP2
PRSS23 TMEM120A NANS ARG2 SPICP3 ZDHHC8 BANP ATP5F1B AP2A2 MED12 ATP13A4 HS3ST3A1 LRP2 NPPC PLCB1 GGA2 SLF1 H6PD TMEM176A MAGEA11 TXNL4B TSLIG1 RBBP4 CEP85L NXF3
CSTF2T STX7 CCN5 GINS2 MZT2A TTLL10 EZH2 KRABD4 CNGB1 ZSCAN20 CFHR1 TSPAN4 KCNMA1 SSX2B DNPEP PHKG1 PLEKHH2 TAF1A OXER1 SLC25A5 TFG S1PR1 MICALL2 CHAD AMY1B
USP1 PROP1 APBB3 SLC35A4 NR1I3 NUDT4 BACE2 ZNF611 ZNF600 NDUFS6 OR1F1 ACOD1 KRT38 TRMU HSBP1 KDM4D CWC15 ZNF599 OR5AU1 TCF7L2 ZNF888 ZNF28 PAEP GART SMIM12
RFX7 NIPAL3 ATAD1 RPS2 MAGED2 CRIP3 ADAMTS18 CHADL WDPCP PTPN20 STAC2 TOM1L2 CTF1 GUCA2B IL15RA ZNF701 RASD1 HIF1A DYDC2 TRIP4 PCLAF SCLT1 SCP2D1 CKS2 TROAP
KIAA0513 SLC17A9 SNCAIP WBP1 NR5A1 PLCL1 MAP3K11 PCNX3 OR14I1 CARNMT1 PCDHGB1 KDM6B CHURC1 ATF4 NTM VPREB3 TMEM167A ZNF526 LRRC39 ARL8B DENND2C OR4M2B SPNS1 KRTAP5-7 WDSUB1
POGK RSPO4 LMNB2 SLFN5 CAMTA1 LCN15 PDHA1 PSME2 CDCA3 FHDC1 MORC4 OTUB2 ZNF683 NUDT16 SPRTN ENPEP PDIA4 CCDC66 YARS2 ITLN2 RNF141 ZFP37 RTN4 AGER PNPLA2
APPL2 KRTAP5-10 IHO1 RUNX1 PROZ ZNF414 SLC13A1 NRSN2 LAPTM5 THAP1 FGFR3 ADAD1 GOLGA6L2 WDFY4 OSCP1 GPR68 SOX21 ZNF784 CD151 KCNA10 IL25 PNKP DDTL ENOX2 CHGA
KLHL3 TM4SF5 TNNT2 TMEM35A CFAP251 EPG5 L3MBTL1 KRT74 LRRC58 APOC1 CORO1A CLCN1 DDN FAM90A26 SYVN1 TAF11L7 CFAP410 TTC12 C1QTNF8 FNDC9 RENBP ZNF451 KLKB1 ZNF41 ZNF552
PMP22 SH2D1A RGPD4 VCX2 VCX3A SPDYE18 IFNA17 HES5 HLA-A GRXCR2 PNKD DEFB130A DEFB130B FMO1 ZC3H18 SPAG11A ECEL1 SERPINA10 RFPL4B PEBP1 VSIG10 CD80 SCIN HAND1 H1-2
CXCR5 LARP1B CNPY2 LRRC24 GLYATL2 NCBP3 FAN1 MRPL44 ELANE ILF2 EPHA1 SMAD2 REPS1 RETN CRACR2B CCL16 CFHR5 MYO1E FDX1 KRT23 MINDY1 PRUNE1 MOSMO KLHL29 MSMP
MAGEC3 CIITA CEACAM1 MYCBP ZNF277 DOCK4 PPL ZNF793 PMPCB WDCP RBAK-RBAKDN DTD2 RALB LIG4 OR5H2 SRRM1 PI4K2A CCDC144A SLC26A4 LSM11 MARCO CD200R1 ZNF66 USP24 ARFIP2
ORC5 CLCN4 CSTB SEL1L3 SPADH SMYD2 LIPF CMTR1 H2AC14 H2BC14 KRT4 HJURP SLC7A8 ATP1B3 CNOT3 CA4 HOMER2 ALDH18A1 PCDHGC4 SLC23A1 ERLN BCL2L15 SLC75A1 INCA1 CENPK
LRP8 EXPH5 OR6B2 OR56A1 KRT13 FSIP2 ARHGAP9 RGPD2 AEBP2 CDK5RAP3 LDB2 ZAN BEAN1 PENK NUP62 WFDC2 MIDEAS SCARA3 HOXB9 SHD CCDC85B DCAF8L1 NPIPA2 CARS2 BEX2
SCAF1 MCU KLK6 MYLIP CRPPA USP25 KIF25 CAPSL NSMCE1 IRF5 SEC23A LARP4B TRPS1 KIR3DL1 FBH1 CEBPA DAAM2 C1QTNF4 VXN HDGFL3 POLR1B ZC3H4 PTBP1 ZNF506 TOGARAM2
BLVRB HMGB3 PCDHGA5 AMY1C QARS1 RPL21 HSD17B4 GALNT15 DMXL1 PUDP ATOX1 EMSY MAPK9 PPP1R1A ITGB1BP2 RMND5A SCARF1 SP8 IMMT RAB5B ZNF276 TGOLN2 MC1R P2RX7 KRTAP26-1
CORO7-PAM16 ZBTB1 VCAM1 H1-5 FECH CYB5A TTLL3 PLVAP IRF8 SLC10A1 CALU SEMA4C H2AC12 TBC1D24 RGS20 CYP3A43 TMEM238L RALGPS2 GALT CHCHD6 NKX2-1 PRDM4 TRIM6-TRIM34 CMPK2 CDCA8
OR5M8 PCDHGA8 PRDX3 MLLT1 EFCAB10 RBM15B IGFL4 SLC13A4 AQP6 SMAP2 SEPTIN6 SERPINB13 ARL5C SDF2L1 ARL13B SLC25A46 CYP19A1 EOGT CNPY3 FCER2 OVCA2 SLX4 TRAPPC4 RPS25 KCNK4
SPATA2 APBA2 BNIP5 DNAH6 TYW1 MFF HBG1 ABCC1 BLNK NUB1 ALX1 ZBED8L LIPN OR1J1 ERGIC1 PAIP2B RAB1A UCP2 PCP2 LIPK WDR74 NUDT1 MRM2 KIR2DL3 PEX26
SIRPA MPEG1 PRPF39 ATXN2L TEK PLIN4 TRIM55 ENHO BECN2 EPYC ATAT1 COMMD7 ODAM OGFOD1 ZIM3 PRPF19 KRTAP11-1 NPM2 ESRRB ZBTB40 ELOVL6 SSUH2 STS ZNF559-ZNF177 SHISA4
UTS2R LY6G6C CC2D2A KRT32 TACR2 ABTB3 SLC7A13 H2BN1 IGFBP2 MYH3 POGZ KCNJ14 PRDX4 HOXD8 SHISA3 CT45A7 RNASE2 OOSP4A CCNJ STARD8 RBM43 KHDC4 MYH6 BEND3 BZW2
OR4N5 TRIM77 ARL3 SFXN2 CHRM2 TGFBR1 CASTOR2 ARMCX6 PCDHB6 OR4A16 ANXA1 OR10H3 OR10AG1 LRRC37A3 ZNF573 INTS6 BRD3 SNF8 COXFA4 RIT2 CNDP1 KCNJ16 RNF223 DHX58 GNAI1
SLAMF9 SLC36A1 PCDHB16 ZCCHC8 SLC44A5 CAMKK1 ANXA13 TBC1D3G DUT-AS1 HOXA2 ELOB SURF6 NTRK2 APOBEC3H ENTPD3 HSD17B12 MTRFR IL17B CCDC17 RBL2 REV3L PGAM4 RAB3IL1 OR4S1 PRAMEF33
DAPK2 WDR38 POU2F2 RGS3 MPP4 PEMT ARL6 MTCH1 EGLN3 COTL1 SPTSSA ELAVL1 SIM1 LGR4 CABLES2 FOXK2

Link: https://ncbi.nlm.nih.gov/gene/4801
